Organism: Caenorhabditis elegans
Source: Gene Ontology annotations
Aspect: molecular function
Evidence codes: IBA biological aspect of ancestor

Shown not to apply (2):
- pnk-1: enables, IBA
- pnk-4 (4'-phosphopantetheine phosphatase): enables, IBA

GO term: pantothenate kinase activity
Catalysis of the reaction: ATP + pantothenate = ADP + D-4'-phosphopantothenate.
Identifier: GO:0004594
Parent terms: is a kinase activity; is a phosphotransferase activity, alcohol group as acceptor
